Set: PMC3080846__F1
Species: Homo sapiens
Database: Harmonizome dataset PFOCR Pathway Figure Associations 2024
Description: Innate Immune Sensing of DNA (Pathway Figure Optical Character Recognition, )
Study: PMC3080846
Link: https://pfocr.wikipathways.org/figures/PMC3080846__F1.html
Set type: pathway
Association: protein-pathway associations extracted from figures in published literature
Measurement: association by literature curation

Genes (8):
AIM2, CTNNB1, MAVS, MUC7, MYD88, TLR9, TRAF3, TREX1
